# distal myopathy 1

Organism: Saccharomyces cerevisiae S288C
Source: Alliance of Genome Resources disease annotations
Evidence codes: IEA electronic annotation

A distal myopathy that is characterized by autosomal dominant inheritance that has material basis in mutation in the MYH7 gene on chromosome 14q11.2.

Associated genes (1):
- MYO1 (myosin 1): implicated via orthology, IEA based on MYH7 (Hsa)

Identifier: DOID:0070197
Synonyms: distal 1 myopathies; distal myopathy type 1; Gowers disease; Laing distal myopathy; Laing early-onset distal myopathy; MPD1
Parent terms: is a autosomal dominant disease; is a distal myopathy
